# pulmonary sarcoidosis

Organism: Rattus norvegicus
Source: Alliance of Genome Resources disease annotations
Evidence codes: IEA electronic annotation

A sarcoidosis that is characterized by noncaseating granulomatous infiltration of the lungs and supporting lymph nodes, bilateral hilar adenopathy, and pulmonary issues, has symptom shortness of breath, fatigue, wheezing, and chronic cough, and develops_from a type IV hypersensitivity reaction.

Associated genes (47):
- Abo (ABO, alpha 1-3-N-acetylgalactosaminyltransferase and alpha 1-3-galactosyltransferase): implicated via orthology, IEA based on ABO (Hsa)
- Abo2 (histo-blood group ABO system transferase 2): implicated via orthology, IEA based on ABO (Hsa)
- Abo3 (histo-blood group ABO system transferase 3): implicated via orthology, IEA based on ABO (Hsa)
- Ada (adenosine deaminase): marker via orthology, IEA based on ADA (Hsa)
- Bdnf (brain-derived neurotrophic factor): marker via orthology, IEA based on BDNF (Hsa)
- C3 (complement C3): marker via orthology, IEA based on C3 (Hsa)
- Ccl19 (C-C motif chemokine ligand 19): marker via orthology, IEA based on CCL19 (Hsa)
- Ccl5 (C-C motif chemokine ligand 5): marker via orthology, IEA based on CCL5 (Hsa)
- Ccr5 (C-C motif chemokine receptor 5): marker via orthology, IEA based on CCR5 (Hsa) | implicated via orthology, IEA based on CCR5 (Hsa)
- Ccr7 (C-C motif chemokine receptor 7): marker via orthology, IEA based on CCR7 (Hsa)
- Cftr (CF transmembrane conductance regulator): implicated via orthology, IEA based on CFTR (Hsa)
- Chi3l1 (chitinase 3 like 1): marker via orthology, IEA based on CHI3L1 (Hsa)
- Crp (C-reactive protein): marker via orthology, IEA based on CRP (Hsa)
- Cxcl10 (C-X-C motif chemokine ligand 10): marker via orthology, IEA based on CXCL10 (Hsa)
- Cxcl11 (C-X-C motif chemokine ligand 11): marker via orthology, IEA based on CXCL11 (Hsa)
- Cxcl6 (C-X-C motif chemokine ligand 6): marker via orthology, IEA based on CXCL5 (Hsa)
- Cxcl9 (C-X-C motif chemokine ligand 9): marker via orthology, IEA based on CXCL9 (Hsa)
- Cxcr3 (C-X-C motif chemokine receptor 3): marker via orthology, IEA based on CXCR3 (Hsa)
- Cyba (cytochrome b-245 alpha chain): implicated via orthology, IEA based on CYBA (Hsa)
- Defb1 (defensin beta 1): marker via orthology, IEA based on DEFB1 (Hsa)
- Defb3 (beta-defensin 3): marker via orthology, IEA based on DEFB4A (Hsa)
- Defb4 (defensin beta 4): marker via orthology, IEA based on DEFB4A (Hsa)
- Defb5 (defensin beta 5): marker via orthology, IEA based on DEFB4A (Hsa)
- Egr1 (early growth response 1): marker via orthology, IEA based on EGR1 (Hsa)
- Gc (vitamin D binding protein): marker via orthology, IEA based on GC (Hsa)
- Hmox1 (heme oxygenase 1): marker via orthology, IEA based on HMOX1 (Hsa)
- Il15 (interleukin 15): marker via orthology, IEA based on IL15 (Hsa)
- Il18 (interleukin 18): marker via orthology, IEA based on IL18 (Hsa)
- Il18r1 (interleukin 18 receptor 1): marker via orthology, IEA based on IL18R1 (Hsa)
- Il1rn (interleukin 1 receptor antagonist): marker via orthology, IEA based on IL1RN (Hsa)
- Lta (lymphotoxin alpha): implicated via orthology, IEA based on LTA (Hsa)
- Muc1 (mucin 1, cell surface associated): marker via orthology, IEA based on MUC1 (Hsa)
- Ngf (nerve growth factor): marker via orthology, IEA based on NGF (Hsa)
- Nod2 (nucleotide-binding oligomerization domain containing 2): implicated via orthology, IEA based on NOD2 (Hsa)
- Nos2 (nitric oxide synthase 2): marker via orthology, IEA based on NOS2 (Hsa)
- Nr3c1 (nuclear receptor subfamily 3, group C, member 1): marker via orthology, IEA based on NR3C1 (Hsa)
- Ntf3 (neurotrophin 3): marker via orthology, IEA based on NTF3 (Hsa)
- Ntrk1 (neurotrophic receptor tyrosine kinase 1): marker via orthology, IEA based on NTRK1 (Hsa)
- RT1-Db1 (RT1 class II, locus Db1): implicated via orthology, IEA based on HLA-DRB1 (Hsa)
- RT1-Db2 (RT1 class II, locus Db2): implicated via orthology, IEA based on HLA-DRB1 (Hsa)
- Sftpa1 (surfactant protein A1): marker via orthology, IEA based on SFTPA1 (Hsa)
- Tgfb1 (transforming growth factor, beta 1): implicated via orthology, IEA based on TGFB1 (Hsa)
- Tlr2 (toll-like receptor 2): marker via orthology, IEA based on TLR2 (Hsa)
- Tnc (tenascin C): marker via orthology, IEA based on TNC (Hsa)
- Tnf (tumor necrosis factor): implicated via orthology, IEA based on TNF (Hsa)
- Tnfrsf1b (TNF receptor superfamily member 1B): marker via orthology, IEA based on TNFRSF1B (Hsa)
- Vip (vasoactive intestinal peptide): implicated via orthology, IEA based on VIP (Hsa)

Identifier: DOID:13406
Synonyms: lung sarcoidosis
Parent terms: is a sarcoidosis; is a interstitial lung disease
